Relations of Homo sapiens SLFN12 in curated interaction databases, through Pathway Commons

SLFN12 interacts with AGT (IntAct) [PMID 32814053]; CCK (IntAct) [PMID 32814053]; CDK7 (BioGRID) [PMID 36042349]; JMJD6 (IntAct/BioGRID) [PMID 23455924]; KLKB1 (IntAct) [PMID 32814053]; LAMP2 (IntAct) [PMID 32814053]; LMNA (IntAct) [PMID 32814053]; LPL (IntAct) [PMID 32814053]; PACSIN1 (IntAct) [PMID 32814053]; PDLIM7 (IntAct/BioGRID) [PMID 28514442, 33961781]; PRPF40A (IntAct) [PMID 32814053]; RAN (IntAct) [PMID 32814053]; SPRED1 (IntAct) [PMID 32814053]; SPTLC1 (IntAct) [PMID 32814053]; SUV39H1 (IntAct/BioGRID) [PMID 23455924]; TRIM55 (IntAct/BioGRID) [PMID 31391242]; TRIM63 (IntAct/BioGRID) [PMID 31391242]; TSC1 (IntAct) [PMID 32814053]; VHL (IntAct) [PMID 32814053]; VIRMA (BioGRID) [PMID 29507755]; YARS1 (IntAct) [PMID 32814053].